Relations of Homo sapiens ARMC8 in MSigDB transcription factor motif sets, through Pathway Commons

ARMC8 has its expression controlled by FOXN1; GATA1; MYOD1; NF1; NR6A1; NRF1; PAX4; PTF1A; REPIN1; STAT1; TCF3; YY1; ZEB1.